Relations of Homo sapiens TPD52 in MSigDB transcription factor motif sets, through Pathway Commons

TPD52 has its expression controlled by POU2F1.